# Hsf1 (heat shock factor 1)

Organism: Mus musculus
Source: RegNetwork

Targets (330):
Cyren, E030011O05Rik, Rgs1, Eme2, mmu-miR-542-3p, Gnas, Sowahb, mmu-miR-486-3p, Mir5136, mmu-miR-381-3p, Pofut4, Mir5112, Gimap4, 1110015O18Rik, Klf9, Dnajb1, mmu-miR-344e-3p, Tmem243, Cfap210, Gm6567, Ube2e2, Eef1g, Snord15b, mmu-miR-146b-5p, Trib1,
Nckap1, mmu-miR-342-5p, Itsn2, Ppp4r2, Pcdhac1, mmu-miR-153-3p, Zc3hc1, mmu-miR-6540-5p, Mir2137, mmu-miR-199a-3p, Mir130c, Lap3, Dnajb5, Hikeshi, Slc35f6, mmu-miR-376c-5p, Prg2, Cldn2, mmu-miR-21a-3p, mmu-let-7b-3p, Dpp4, Mapk9, Pnma2, mmu-miR-692, Mxd1,
mmu-miR-30a-5p, Gmppa, mmu-miR-1935, Grwd1, Zfhx2, mmu-miR-744-3p, Retsat, mmu-miR-455-5p, mmu-miR-450a-1-3p, Gabbr2, Hspb9, mmu-miR-450a-2-3p, mmu-miR-186-5p, mmu-miR-92b-3p, Cemip, Tcf7l2, mmu-let-7b-5p, mmu-miR-137-5p, Mfap3l, Oprd1, Trdn, Kcnk3, Mir5131, Tex38, Tanc2,
Dctn4, Mir21b, Zfp503, Sstr2, mmu-miR-487b-3p, mmu-miR-30d-3p, mmu-miR-146b-3p, Cpxm2, Hoxc4, mmu-miR-21a-5p, mmu-miR-3077-5p, 4933433H22Rik, Gm14718, mmu-miR-466f-5p, Hspa1l, Ttc16, Mfng, Hspa1b, Plac1, Snrnp40, Dtymk, St13, Tssk3, Atp6v1a, mmu-miR-487b-5p,
mmu-miR-376b-3p, mmu-miR-654-3p, Hspa1a, mmu-miR-325-5p, Cct3, mmu-miR-375-3p, Etv4, C230037L18Rik, Spen, Neil3, 2310022A10Rik, Dazl, Mir6379, Numb, mmu-miR-139-5p, Got1l1, Ptgs1, Apeh, mmu-miR-291a-3p, Mir30d, mmu-miR-876-5p, mmu-miR-291b-3p, mmu-miR-466m-3p, Pip5k1a, Mir1900,
Mir6338, Serac1, mmu-miR-654-5p, mmu-miR-208a-3p, Pnma1, Dmrt1, mmu-miR-290-3p, mmu-miR-217-5p, Ccdc126, Mir467h, Swsap1, Otx2os1, Ambn, mmu-miR-486-5p, Hs6st3, Polr2b, mmu-let-7c-5p, Nek2, Med19, Paqr6, Mir375, Fhl1, Chst2, Zmat2, Rab6b,
Gm5126, mmu-miR-1224-3p, mmu-miR-208a-5p, 4831426I19Rik, mmu-miR-5625-5p, mmu-miR-153-5p, mmu-miR-466f-3p, mmu-miR-876-3p, Nr2c2, Syt14, A330023F24Rik, Mir208a, Tm7sf2, Pitpnb, Mir1901, mmu-miR-7b-5p, Bcap31, mmu-miR-290-5p, mmu-miR-3077-3p, Tbx4, mmu-miR-291a-5p, Gabpb2, mmu-miR-292-5p, Smarce1, Iffo2,
Mir6344, Rasgrp2, Hsf5, Ier5l, Snord123, Zkscan5, mmu-miR-3471, mmu-miR-3106-5p, mmu-miR-466m-5p, Meg3, mmu-miR-291b-5p, mmu-miR-376c-3p, Hspa2, Proca1, Vit, Kcnq1, Inpp4a, Adamts2, mmu-miR-5129-5p, Mir6400, Med10, Hs6st1, mmu-miR-199a-5p, Mthfs, Srp54a,
Cby2, mmu-miR-300-5p, mmu-miR-137-3p, mmu-miR-376a-5p, mmu-miR-539-3p, Hspa8, mmu-miR-344e-5p, mmu-miR-216b-3p, Kcnc1, Bcor, mmu-let-7c-2-3p, Ptpmt1, mmu-miR-539-5p, Sgcz, mmu-miR-375-5p, Wdr90, mmu-miR-744-5p, Or52l1, Dnm3os, Schip1, Nabp2, Spib, mmu-miR-5625-3p, Afg2b, mmu-miR-204-5p,
Mir6356, Mdc1, mmu-miR-1224-5p, mmu-miR-542-5p, Smad1, mmu-miR-300-3p, Tmem116, BC065397, Kcnk9, mmu-miR-7b-3p, Mir199a-2, Bpifb1, Gtse1, Atp13a5, Lig1, Ddr2, mmu-miR-669f-3p, Cyp26c1, mmu-miR-216b-5p, Zfp185, Ubr2, mmu-miR-5129-3p, Tfap2d, mmu-miR-219-5p, Dgcr2,
Patl1, Xkr4, mmu-miR-193a-3p, mmu-miR-325-3p, Mat2a, Mcm5, Mir1942, Synpo2l, Marchf5, mmu-miR-376b-5p, Mir3968, Cct4, Hsp90aa1, mmu-miR-381-5p, Col19a1, Hycc1, Ackr5, A2m, Ptf1a, mmu-miR-292-3p, mmu-miR-450a-5p, Chordc1, Marchf9, mmu-miR-669f-5p, mmu-miR-450b-5p,
mmu-miR-6540-3p, Elk3, Psd3, Mir697, mmu-miR-92b-5p, mmu-miR-30a-3p, Ankfn1, 4933401H06Rik, Acsbg2, Eid3, Nfam1, Spo11, Dph1, Ppm1l, Scn5a, Pcdhgb6, Krt35, mmu-miR-455-3p, Pip4p2, A930019D19Rik, Lingo3, mmu-miR-139-3p, mmu-miR-193a-5p, Ssh1, Snord15a,
mmu-miR-450b-3p, Mir484, mmu-miR-376a-3p, mmu-miR-219-2-3p, mmu-miR-468-5p, F730043M19Rik, Des, Dnaja1, Acvr1, Nrg2, mmu-miR-186-3p, mmu-miR-342-3p, Tor2a, Gdi1, Dnah17, Gm11149, mmu-miR-468-3p, Pced1b, Kcnj11, Cct8, Fstl3, mmu-miR-5105, mmu-miR-3106-3p, Harbi1, mmu-miR-204-3p,
Mir186, Mir207, mmu-miR-30d-5p, Rc3h1, Wdr76
